# bent bone dysplasia syndrome 2

Organism: Rattus norvegicus
Source: Rat Genome Database disease ontology annotations
Evidence codes: ISO sequence orthology

A bone remodeling disease characterized by defects in both the axial and appendicular skeleton, with radiographic findings of undermineralized bone and a distinct angulation of the mid femoral shaft that has material basis incompound heterozygous mutation in the LAMA5 gene on chromosome 20q13.

Genes annotated directly (1):
- Lama5 (laminin subunit alpha 5): ISO from OMIM; ISO from ClinVar PMID:18594871

Identifier: DOID:0060993
Synonyms: BBDS2
Parent terms: is a autosomal recessive disease; is a Bent Bone Dysplasia Syndrome
